Organism: Mus musculus
Source: Gene Ontology annotations
Aspect: biological process
Evidence codes: IMP mutant phenotype

Genes annotated directly (2):
- Cd99l2 (CD99 antigen-like 2): acts upstream of or within, IMP (occurs in endothelial cell) PMID:23293350
- Med23 (mediator complex subunit 23): acts upstream of or within, IMP PMID:25054639

Further genes annotated to more specific terms (2):
- Ccr2 (C-C motif chemokine receptor 2)
- Fadd (Fas associated via death domain)

GO term: positive regulation of T cell extravasation
Any process that activates or increases the frequency, rate or extent of T cell extravasation.
Identifier: GO:2000409
Synonyms: positive regulation of T lymphocyte extravasation; positive regulation of T-cell extravasation; positive regulation of T-lymphocyte extravasation
Parent terms: is a positive regulation of cellular extravasation; is a positive regulation of T cell migration; is a regulation of T cell extravasation
Regulates: positively regulates T cell extravasation
Child terms with annotated genes: positive regulation of CD8-positive, alpha-beta T cell extravasation (2)
